Organism: Homo sapiens
Source: Probes & Drugs

Targets (4):
- CA12 (carbonic anhydrase 12): cellular pActivity 5.2
- CA2 (carbonic anhydrase 2): biochemical pActivity 4.23
- MTCA1: biochemical pActivity 5.06
- CA9 (carbonic anhydrase 9): cellular pActivity 5.29

Compound: SODIUM PHENYLAMINOMETHANESULFONATE
